Disease: female-restricted syndromic X-linked intellectual disability 99
Species: Rattus norvegicus
Database: Alliance of Genome Resources disease annotations
Description: A syndromic X-linked intellectual disability characterized by delayed psychomotor development, mild to moderate intellectual disability, and a wide range of additional congenital anomalies that has material basis in heterozygous mutation in the USP9X gene on chromosome Xp11.4.
Identifier: DOID:0112025
Synonyms: MRXS99F; syndromic X-linked intellectual developmental disorder 99, female-restricted; syndromic X-linked mental retardation 99, female-restricted; X-linked female restricted facial dysmorphism-short stature-choanal atresia-intellectual disability
Parent terms: is a syndromic X-linked intellectual disability; is a X-linked dominant disease
Evidence codes: IEA electronic annotation

Associated genes (2):
- Usp9x (ubiquitin specific peptidase 9, X-linked): implicated via orthology, IEA based on USP9X (Hsa)
- Usp9y (ubiquitin specific peptidase 9, Y-linked): implicated via orthology, IEA based on USP9X (Hsa)
